regulation of osteoblast differentiation
Gallus gallus, Gene Ontology annotations

Any process that modulates the frequency, rate or extent of osteoblast differentiation.

Identifier: GO:0045667
Parent terms: is a regulation of cell differentiation
Regulates: regulates osteoblast differentiation
Child terms with annotated genes: negative regulation of osteoblast differentiation (26); positive regulation of osteoblast differentiation (40)
Aspect: biological process
Evidence codes: IBA biological aspect of ancestor; IEA electronic annotation

Genes annotated directly (1):
- NELL1 (neural EGFL like 1): involved in, IBA

Genes annotated directly: involved in, IEA (4):
SMOC1, GLI1, ATF4, REST

Further genes annotated to more specific terms (64):
A0A8V0YBI2 ATRAID ATVR1 BMP4 BMP6 BMP7 BMPR1A BMPR1B BMPR2 CDK6 CHRD CNR2 CYR61 DDR2 DLK1 FBN2 FBXO5 FERMT2 FFAR4 FGF23 FZD1 GDF10 GREM1 HDAC7 IGF1
IHH IL6ST ILK IPO7 LIMD1 LRP3 LRP5 NBR1 NOCT NOG NOTCH1 OXTR PRKD1 PRMT3 PTCH1 PTEN RANBP3L RIOX1 RORB RUNX2 SCUBE3 SEMA4D SHH SMAD5 SMAD6
SOX11 SOX9 SUCO TF TMEM119 TMEM53 TNFAIP6 TWIST1 VEGFC WDR63 WISP1 WWTR1 YAP1 ZHX3
